Organism: Mus musculus
Source: Enrichr library Allen Brain Atlas
Set type: genes expressed above or below the brain average in a brain structure
Resource: http://www.brain-map.org/

Up-regulated or higher (301):
Abhd12b, Acsl3, Actl9, Adamts15, Adamts19, Adarb1, Adarb2, Adgrf1, Adgrf5, Agfg1, AIM1, Akap13, Alk, Amn, Amotl1, Angptl2, Ankrd34c, Aoc3, Apold1, Arhgap29, Arsj, Atad5, Atpaf1, Avpi1, Axin2,
B4galt5, Bace2, BOD1L1, Bok, Bpifb3, Btbd16, C16ORF96, C2ORF88, C4ORF51, C9ORF152, Cachd1, Cacna1c, Cacna1g, Cacnb2, Cacng5, Calcr, Cavin4, Cbln2, Cbln4, Ccdc136, Cd44, Cd93, Cdk1, Cemip2, Cenpp,
Ces5a, Chrna4, Chrnb2, Chst2, Chst3, Clcf1, Cldnd2, Clec14a, Clic6, Clmn, Cnga2, Cnksr3, Col15a1, Creg1, Csrp1, Gip, Ctif, Ctnna2, Ctnnd1, Ctrc, Cxcl5, Ddah1, Ddx4, Cit, Dio1,
Dipk1c, Disp3, Dpy19l2, Dusp12, Edil3, Efna4, Elmo1, Eml1, Eml3, Entrep1, Hlf, Epha1, Epha2, Ero1b, Fam110b, Fam20c, Fbxl12, Fgf16, Fkbp10, Fryl, Fzd1, Fzd5, Gabra4, Gabrd, Galk2,
Rgs16, Gdf11, Gdpd5, Gfra4, Ggps1, Ghdc, Gjc1, Glra3, Gnal, Gng3, Gpr12, Gpr153, Gpr4, Grid2ip, Grik1, Grm1, Gss, Gtf2h4, Gtf2ird1, Hes3, Hmx3, Hoxd9, Hsf2bp, Ier3, Ift57,
Il5, Il9r, Insc, Irag1, Irf6, Kcna4, Kcnc2, Kcnj9, KIAA1804, Kitl, Klhl25, Klk10, Kntc1, Kremen2, L1cam, Lcp2, Lef1, LHFP, Lhfpl2, Loxl3, Lrfn3, Lrrtm1, Lrtm2, Lsm11, Lss,
Lypd6, Lypd6b, Megf9, Mex3c, Mical2, Mrpl51, Mrps28, Myo15a, Ncapg, Necap2, Nell1, Nkd1, Nme6, Nrip2, Nrip3, Nt5dc3, Ntng1, Nudt13, Oaz3, Ociad2, Opn3, Or1j1, Or51b6, Or52i2, Osbpl3,
Otop3, Oxnad1, Pakap, Paqr8, Pdcd1, Pdp1, Phactr2, Phactr4, Pkp2, Plcb4, Plcxd2, Plekhg1, Plin1, Ppie, Ppp2r5d, Prap1, Prc1, Prdm6, Prkcd, Prkg2, Pstpip1, Ptger3, Ptpn11, Ptpn3, Ptpn4,
Rab37, Ramp3, Rasl11a, Rbms3, Reep2, Rgs8, Rhob, Ribc1, Rims2, Rims3, Cck, Ripply2, Rnf220, Rora, Rorb, Rpgr, Rrad, Samd5, Sash1, Scarf1, Scube2, Sdk2, Secisbp2l, Sema5b, Senp8,
Septin10, Sh3d19, Shd, Shisa6, Shisa9, Shisal1, Slc12a8, Slc22a2, Slc25a37, Slc29a1, Slc4a9, Slc6a16, SLCO1B3, Slfnl1, Slitrk3, Slitrk6, Smtn, Snapc2, Snx29, Socs6, Spats1, Spock3, Sptlc2, Srgap1, Srpk3,
Stag3, Stoml3, Stx2, Stx5a, Stxbp6, Surf6, Syt7, Syt9, Sytl3, Tafa4, Tanc1, Tcf7l1, Tcf7l2, Tdp1, Tektl1, Th, Thap7, Tiam1, Tiparp, Tlcd4, Tmem163, Tmem45b, Tnnt1, Trip13, Trpm6,
Tsga13, Tspan14, Tspan33, Ttc19, Ttll10, Txk, Txnrd1, Vac14, Vangl1, Vav3, Vwde, Wfdc1, Wnt5b, Wnt9a, Wscd1, Xylt2, Ybey, Ydjc, Ywhaq, Zdhhc22, Zfp14, Zfp423, Zfp804a, Zmat4, ZNF665,
Zscan21

Down-regulated or lower (300):
Rhbdd1, Sephs2, Nek8, C6ORF165, Hspb8, Spef2, Zfp474, Ccrl2, Snx11, Gfap, C12ORF60, Ccdc80, Cul7, Lrrk2, Liph, AKR1C3, Gpr87, Rpl12, Ddah2, Rnf139, Mapk15, Acrv1, Cxcl10, Rabl3, Vsig10l,
Tmem190, Amigo3, Tst, Ube2g2, Tada2a, Cimap1c, Gpr45, Prelp, Tm2d2, Thbs2, Cdc14b, Fbxw9, Rps6ka2, Lctl, Tshz2, Fhad1, Wbp2nl, Slc30a10, Sh2d1a, Utrn, Fxyd1, Nek5, Mmp11, Exph5, Rbp1,
Hps4, Sall3, Gucy2d, Trpv1, Ppp2r1b, Slc35d1, Sox6, Mylip, Rgsl1, Grpel2, Atp13a3, Asb11, Tmem237, Lgi4, Tle4, Akr1b1, Rbbp8, Nlrc4, Tas2r146-ps1, Nfil3, Lrrc18, Islr, Trim24, Plac8l1, Hyls1,
Adamts12, Aste1, Gmppb, Ssbp3, Onecut2, Pip, Mrpl24, Cnot8, Tigd3, Guca1a, C1galt1, Mmp8, C2ORF69, Tinagl1, Cblc, C8ORF59, Ppwd1, Aebp1, Sfrp1, Zbbx, Snta1, Epgn, Rhpn1, Armc2, Aqr,
Xbp1, Hunk, Fabp6, P2ry1, Pigf, Loxl1, Ccl17, Aox1, Aurkc, Prlhr, HIST1H2BI, Rfx3, Nagk, Cyp24a1, Ercc6l, TTC30A, Gcsh, Tfap2b, Slc44a5, ZNF184, Cfi, Fgf6, Pgr, Eif4enif1, Lclat1,
Mrap2, Gata4, Mrps18c, Cenph, Tmtc1, Pigc, Lrit1, Dhx29, Aldh16a1, Bcr, Atf1, Cep192, Vkorc1, Tnip3, Gpam, Psmd12, Layn, Chst15, Trpc6, Ift74, Syt5, Rpap1, C2ORF50, Mdc1, Adam11,
Lrit2, Klhl8, As3mt, ADH1C, Cct6b, Mpped2, Sp110, Galnt7, Glyctk, Kbtbd2, Chchd6, Cnr1, Tmem9b, Itgb5, Gcnt2, Sell, Or5i1, Gpr135, Ctdspl, Tmem178, Rnf41, Frem2, Dnase2a, Igfbp6, Lgals3,
C17ORF89, Calml4, Ifne, Tmem185b, Gns, Trpv2, Tex22, Nuak1, Tgfb1i1, Inhbc, Gab2, Neurl1a, Btg3, Carm1, Acvr2a, Atl2, Fasl, Oxa1l, Ephx1, Dnaja4, Itga11, Dhrs7, B3galt1, Krtcap2, Ascc3,
Nynrin, Cripto, Nxn, Ppil1, Ccr8, Srbd1, Akr1d1, Dtymk, Mmd2, Plscr1, Slc15a3, Boll, Pacrgl, St8sia4, Blzf1, Lifr, Abhd5, Atp6v0a4, Pafah2, Ppil6, Hhat, Cblif, Tlr8, Cep68, C1ORF228,
Nubp2, Lrrc8a, Suox, Lep, Mrgprx3-ps, Tg, Lair1, Prkx, Rspo2, C20ORF173, Poll, Surf4, Slc7a1, Kera, Cpa1, Tigd4, C18ORF54, Zdhhc13, Rnps1, Cdca2, Bmp2k, Sim1, Gcc2, Prps2, Padi1,
TAS2R7, Gbp7, Cox17, ZNF446, Aldh4a1, Gca, Commd1, Prkaa2, Slc6a19, Adgra3, Prdx6, Gdf9, Btk, Seh1l, Ybx2, Zdhhc21, Slc67a2, Palmd, Or4d5, Tor1a, Dennd3, Kdm5c, C17ORF67, Slc39a12, Ern1,
Wfdc9, Dpp3, Marchf4, Dtna, S100a6, Gabra2, Snx5, Agfg2, Tmco4, Zbtb7c, Adra2c, Elmo3, Elf3, Hpcal1, Pspn, Prr23a1, Ndst3, Prss22, Laptm4b, Rbm47, Gsc, Alppl2, Ythdf2, Alox12b, Myorg

Set: intermediate stratum of VTTh
